Signature: Breast_Troester06_134genes_up_DoxTreated-HME-CC
Species: Homo sapiens
Database: GeneSigDB
Description: 134 positive significant genes in DOX-treated HME-CC cells removed AGI_HUM1_OLIGO from probe id column  splitted right column into Description and GeneBank/RefSeq Id
Tissue: Breast
Study organism: Human
Platform: Agilent_Human1A
Source paper: PMID 17150101, TableS1c1

Genes (109):
AC004383.4, ASPM, ATAD2, ATAD5, AXL, BARD1, BIRC5, BRCA1, BRCA2, BUB1B, CADM3, CCDC15, CCNA2, CCNB1, CDC25C, CDC45, CDC6, CDC7, CDCA7, CDK1, CDKN3, CENPF, CENPH, CENPK, CENPN,
CENPU, CKS1B, CKS2, COL12A1, COL4A2, COX15, CTNNAL1, DBF4, DHFR2, DKK1, DLGAP5, DNAJC9, DTYMK, DUT, EMP3, FANCD2, FANCL, FBN1, FIGNL1, FIRRM, FN1, FOXM1, GAS1, GBP1, GCNT1,
GGH, GINS3, GNG11, H2AZ2, H4C15, HELLS, HMGB2, KIF11, KIF15, KIF20B, KIF23, LOX, LRR1, MAD2L1, MCM2, MCM8, MELK, MIR93, MIS18A, MIS18BP1, NCAPG, NCAPG2, NRGN, NUF2, NUP107,
PCLAF, PKMYT1, PLAT, PRC1, PTTG1, PTTG2, RACGAP1, RAD51, RAD51AP1, RFC3, RFC4, RFC5, RPA2, RPA3, RRM1, RRM2, SMC2, SMC3, SPAG5, SPARC, SRGN, STMN1, TACC3, TIMELESS, TK1,
TMTC1, TOPBP1, TPX2, TYMS, UBE2T, UHRF1, USP1, VRK1, ZWINT
